GO term: endocytic iron import into cell
Species: Bos taurus
Database: Gene Ontology annotations
Description: Uptake of iron into a cell via binding to an extracellular receptor, which is internalized by endocytosis.
Identifier: GO:0140298
Synonyms: iron import into cell by endocytosis
Parent terms: is a receptor-mediated endocytosis; is a iron import into cell
Aspect: biological process
Evidence codes: IEA electronic annotation

Genes annotated directly (1):
- TFR2 (transferrin receptor 2): involved in, IEA
